DIAPH3
Homo sapiens, miEAA, NPInter mature

microRNAs (20):
hsa-miR-1182, hsa-miR-125a-3p, hsa-miR-1272, hsa-miR-155-3p, hsa-miR-25-3p, hsa-miR-302c-3p, hsa-miR-3171, hsa-miR-370-3p, hsa-miR-380-3p, hsa-miR-412-3p, hsa-miR-425-5p, hsa-miR-4272, hsa-miR-4275, hsa-miR-485-3p, hsa-miR-665, hsa-miR-6884-5p, hsa-miR-760, hsa-miR-9-3p, hsa-miR-92b-3p, hsa-miR-934
